Disease: autosomal recessive spinocerebellar ataxia 11
Species: Rattus norvegicus
Database: Rat Genome Database disease ontology annotations
Description: An autosomal recessive cerebellar ataxia that has material basis in homozygous mutation in the SYT14 gene on chromosome 1q32.
Identifier: DOID:0080063
Synonyms: SCAR11; SYT14-RELATED CONDITION
Parent terms: is a autosomal recessive cerebellar ataxia
Evidence codes: ISO sequence orthology

Genes annotated directly (1):
- Syt14 (synaptotagmin 14): ISO from OMIM; ISO from ClinVar PMID:25741868
